# glycine binding

Organism: Rattus norvegicus
Source: Gene Ontology annotations
Aspect: molecular function
Evidence codes: IBA biological aspect of ancestor; IDA direct assay; IEA electronic annotation; IMP mutant phenotype; IPI physical interaction; ISO sequence orthology; ISS sequence or structural similarity

Binding to glycine, aminoethanoic acid.

Genes annotated directly (14):
- Grin2b (glutamate ionotropic receptor NMDA type subunit 2B): enables, ISO
- Grin3a (glutamate ionotropic receptor NMDA type subunit 3A): enables, IDA PMID:17182766; IDA PMID:18636091; IEA; ISO
- Glrb (glycine receptor, beta): contributes to, IEA; ISO; ISS PMID:8717357 | enables, IDA PMID:15574743; IEA; ISO
- Srr (serine racemase): enables, IEA; ISO
- Grin3b (glutamate ionotropic receptor NMDA type subunit 3B): enables, IDA PMID:11823786; IEA
- Glra1 (glycine receptor, alpha 1): enables, IDA PMID:15574743; IEA; ISO; ISS PMID:2155780
- Glra2 (glycine receptor, alpha 2): enables, IEA; ISO
- Gldc (glycine decarboxylase): enables, IDA PMID:6778858
- Glra4 (glycine receptor alpha 4): enables, IEA
- Cep104 (centrosomal protein 104): enables, IMP PMID:7488117
- Grin1 (glutamate ionotropic receptor NMDA type subunit 1): enables, IDA PMID:22098737; IDA PMID:24876489; IDA PMID:8011339; IEA; 1 more
- Gss (glutathione synthetase): enables, IDA PMID:10964706
- Gnmt (glycine N-methyltransferase): enables, IMP PMID:10756111; IBA; IEA; ISO
- Glra3 (glycine receptor, alpha 3): enables, IEA

Complexes and other annotated entities (5):
- NMDA receptor complex, GluN1-GluN2A: enables, IPI PMID:19793963
- NMDA receptor complex, GluN1-GluN2A-GluN2B: enables, ISS
- NMDA receptor complex, GluN1-GluN2B: enables, IPI PMID:19793963
- NMDA receptor complex, GluN1-GluN2C: enables, IPI PMID:19793963
- NMDA receptor complex, GluN1-GluN2D: enables, IPI PMID:19793963

Identifier: GO:0016594
Synonyms: aminoacetic acid binding; aminoethanoic acid binding; Gly binding
Parent terms: is a amino acid binding; is a carboxylic acid binding; is a cation binding
